# camptodactyly-tall stature-scoliosis-hearing loss syndrome

Organism: Homo sapiens
Source: GenCC gene-disease validity submissions

Genes (1):
- FGFR3 (fibroblast growth factor receptor 3): moderate (autosomal recessive, Ambry Genetics); moderate (semidominant, ClinGen) PMID:8601314 PMID:8630492; strong (autosomal dominant, Labcorp Genetics (formerly Invitae)) PMID:194190 PMID:17033969; limited (autosomal recessive, Labcorp Genetics (formerly Invitae)) PMID:8630492 PMID:16441300; 3 more

Identifier: MONDO:0012504
